# Dysferlinopathy

Organism: Homo sapiens
Source: Enrichr library Rare Diseases GeneRIF Gene Lists
Set type: genes associated with a disease
Resource: https://www.ncbi.nlm.nih.gov/gene/about-generif

Genes (18):
RELA CCNA1 GJC1 TOR1AIP1 STX4 MYOG ANO5 AHNAK SMPD1 DYSF PLAAT4 GJD4 MSN GJA1 THBS1 CTHRC1 AQP4 AQP1
